microRNA set: response to interleukin-12 (GO:0070671)
Species: Homo sapiens
Database: miEAA, GO Annotations indirect mature

microRNAs (14):
hsa-miR-101-3p, hsa-miR-125a-5p, hsa-miR-125b-5p, hsa-miR-135a-5p, hsa-miR-16-5p, hsa-miR-195-5p, hsa-miR-204-5p, hsa-miR-216a-5p, hsa-miR-335-5p, hsa-miR-375-3p, hsa-miR-548as-3p, hsa-miR-568, hsa-miR-5692a, hsa-miR-8485
